progesterone metabolic process (GO:0042448)
Mus musculus, miEAA, GO Annotations indirect mature

microRNAs (6):
mmu-miR-122-5p, mmu-miR-188-5p, mmu-miR-301b-3p, mmu-miR-3968, mmu-miR-448-5p, mmu-miR-694
